RSC-type complex
Mus musculus, Gene Ontology annotations

A SWI/SNF-type complex that contains a bromodomain containing-protein, such as yeast Rsc1 or Rsc4 or mammalian PB1/BAF180. The RSC complex is generally recruited to RNA polymerase III promoters and is specifically recruited to RNA polymerase II promoters by transcriptional activators and repressors; it is also involved in non-homologous end joining.

Identifier: GO:0016586
Synonyms: PBAF complex; Polybromo- and BAF containing complex; SWI/SNF complex B
Parent terms: is a SWI/SNF superfamily-type complex
Aspect: cellular component
Evidence codes: IBA biological aspect of ancestor; IEA electronic annotation; NAS non-traceable author statement

Genes annotated directly (14):
- Actb (actin, beta): part of, NAS PMID:8804307
- Actl6a (actin-like 6A): part of, NAS PMID:8804307
- Actl6b (actin-like 6B): part of, NAS PMID:8804307
- Arid2 (AT-rich interaction domain 2): part of, NAS PMID:8804307
- Brd7 (bromodomain containing 7): part of, NAS PMID:8804307
- Pbrm1 (polybromo 1): part of, NAS PMID:8804307; IEA; IBA
- Phf10 (PHD finger protein 10): part of, NAS PMID:8804307
- Smarca4 (SWI/SNF related, matrix associated, actin dependent regulator of chromatin, subfamily a, member 4): part of, NAS PMID:8804307
- Smarcb1 (SWI/SNF related BAF chromatin remodeling complex subunit B1): part of, NAS PMID:8804307
- Smarcc1 (SWI/SNF related BAF chromatin remodeling complex subunit C1): part of, NAS PMID:8804307
- Smarcc2 (SWI/SNF related BAF chromatin remodeling complex subunit C2): part of, NAS PMID:8804307
- Smarcd1 (SWI/SNF related BAF chromatin remodeling complex subunit D1): part of, NAS PMID:8804307
- Smarcd2 (SWI/SNF related BAF chromatin remodeling complex subunit D2): part of, NAS PMID:8804307
- Smarce1 (SWI/SNF related BAF chromatin remodeling complex subunit E1): part of, NAS PMID:8804307
